# normal growth on JM335

Organism: Schizosaccharomyces pombe
Source: PomBase single-locus phenotype annotations

A phenotype in which vegetative cell population growth is normal (i.e. indistinguishable from wild type) in a medium containing JM335.

Genes whose perturbation gives this phenotype (5):
- rad4 (BRCT domain protein Rad4): rad4-138 (unknown, Not assayed or wild type, cell growth assay) PMID:9658208
- rad15 (transcription factor TFIIH complex subunit Rad15): rad15-P (amino_acid_mutation, Not assayed or wild type, cell growth assay) PMID:9658208
- rad2 (FEN-1 endonuclease Rad2): rad2-44 (unknown, Not assayed or wild type, cell growth assay) PMID:9658208
- rad16 (DNA repair endonuclease XPF): rad20-M25 (nucleotide_mutation, Not assayed or wild type, cell growth assay) PMID:9658208
- rad13 (DNA repair nuclease Rad13): rad13-A (unknown, Not assayed or wild type, cell growth assay) PMID:9658208

Identifier: FYPO:0004406
Synonyms: normal cell population growth in presence of JM335; normal cell population growth on JM335; normal vegetative cell population growth on JM335
Parent terms: is a normal vegetative cell population growth
